KIF3B (Homo sapiens): relations recorded in MSigDB transcription factor motif sets

KIF3B has its expression controlled by ESRRA; ETS1; GABPA; GABPB2; GATA1; KAT2B; MIF; NR1H4; POU2F1.